Organism: Homo sapiens
Source: Probes & Drugs

Targets (6):
- TRPC2 (transient receptor potential cation channel subfamily C member 2 (pseudogene)): agonist
- PRKCA (protein kinase C alpha): biochemical pActivity 7.48; cellular pActivity 7.4
- TRPC7 (transient receptor potential cation channel subfamily C member 7): agonist
- PRKCD (protein kinase C delta): biochemical pActivity 4.79
- PRKCE (protein kinase C epsilon): biochemical pActivity 5.09
- PRKCQ (protein kinase C theta): biochemical pActivity 5.28

Compound: DOG
